Organism: Sus scrofa
Source: Gene Ontology annotations
Aspect: molecular function
Evidence codes: IEA electronic annotation

Genes annotated directly: enables, IEA (14):
BMPR1A, ACVR1, ACVR2B, BMPR1B, ACVR2A, TGFBR2, TGFBR1, ACVR1C, LOC110261493, AMHR2, BMPR2, ACVR1B, ACVRL1, SPACA4

Further genes annotated to more specific terms (3):
- TGFBR3 (transforming growth factor beta receptor 3)
- HJV (hemojuvelin BMP co-receptor)
- TGFBR3L (transforming growth factor beta receptor 3 like)

GO term: transmembrane receptor protein serine/threonine kinase activity
Combining with a signal and transmitting the signal from one side of the membrane to the other to initiate a change in cell activity by catalysis of the reaction: ATP protein serine = ADP + protein serine phosphate, and ATP + protein threonine = ADP + protein threonine phosphate.
Identifier: GO:0004675
Parent terms: is a protein serine/threonine kinase activity; is a transmembrane receptor protein kinase activity
Child terms with annotated genes: transforming growth factor beta receptor activity (7); activin receptor activity (7); BMP receptor activity (3)
